release of cytochrome c from mitochondria
Sus scrofa, Gene Ontology annotations

The process that results in the movement of cytochrome c from the mitochondrial intermembrane space into the cytosol, which is part of the apoptotic signaling pathway and leads to caspase activation.

Identifier: GO:0001836
Parent terms: is a apoptotic mitochondrial changes; part of apoptotic signaling pathway
Aspect: biological process
Evidence codes: IBA biological aspect of ancestor; IEA electronic annotation

Genes annotated directly (3):
- BCL2L1 (BCL2 like 1): involved in, IBA
- BCL2L10 (BCL2 like 10): involved in, IBA
- BCL2L2 (BCL2 like 2): involved in, IBA

Genes annotated directly: involved in, IBA; IEA (4):
KDSR, BAX, BBC3, BOK

Genes annotated directly: involved in, IEA (4):
- ZDHHC18 (zinc finger DHHC-type palmitoyltransferase 18)
- BAK1 (BCL2 antagonist/killer 1)
- BID (BH3 interacting domain death agonist)
- PMAIP1 (phorbol-12-myristate-13-acetate-induced protein 1)
